Phenotype: Retinal exudate
Species: Homo sapiens
Database: Human Phenotype Ontology gene annotations
Description: Yellow-white intraretinal deposits in the retina typically associated with damaged inner blood-retina barrier and exudation of serous fluid and lipids from the retinal microvasculature.
Identifier: HP:0001147
Synonyms: Retinal exudates
Parent terms: is a Yellow/white retinal lesion
Child terms with annotated genes: Intraretinal exudate (1); Subretinal exudate (1)

Genes with this phenotype in their diseases (6):
- FZD4 (frizzled class receptor 4): exudative vitreoretinopathy 1 (OMIM:133780, 3/12)
- LRP5 (LDL receptor related protein 5): exudative vitreoretinopathy 1 (OMIM:133780, 3/12); exudative vitreoretinopathy 4 (OMIM:601813)
- POT1 (protection of telomeres 1): cerebroretinal microangiopathy with calcifications and cysts 3 (OMIM:620368, 2/2)
- TREX1 (three prime repair exonuclease 1): retinal vasculopathy with cerebral leukoencephalopathy and systemic manifestations (OMIM:192315)
- TSPAN12 (tetraspanin 12): exudative vitreoretinopathy 5 (OMIM:613310)
- ZNF408 (zinc finger protein 408): exudative vitreoretinopathy 6 (OMIM:616468, 1/6)

Further genes annotated to more specific terms (1):
- NDP (norrin cystine knot growth factor NDP)
